# cGAS/STING signaling pathway

Organism: Rattus norvegicus
Source: Gene Ontology annotations
Aspect: biological process
Evidence codes: IEA electronic annotation; ISO sequence orthology; ISS sequence or structural similarity

The series of molecular signals initiated by the binding of a double-stranded DNA or RNA from another organism to cytosolic cyclic GMP-AMP (cGAMP) synthase (cGAS) that activates innate immune responses through production of the second messenger cGAMP, which activates the adaptor STING.

Genes annotated directly (4):
- Armh3 (armadillo-like helical domain containing 3): acts upstream of or within, ISO
- Cgas (cyclic GMP-AMP synthase): involved in, IEA; ISO
- Ddx41 (DEAD-box helicase 41): involved in, ISO
- Sting1 (stimulator of interferon response cGAMP interactor 1): involved in, ISS; IEA; ISO

Identifier: GO:0140896
Parent terms: is a cytoplasmic pattern recognition receptor signaling pathway
